Relations of Homo sapiens PLCD1 in MSigDB transcription factor motif sets, through Pathway Commons

PLCD1 has its expression controlled by JUN; MAX; MEIS1; MYC; NFE2; PDX1; SP1; SPI1.